# ZNF157 (zinc finger protein 157)

Organism: Homo sapiens
Source: ChEA3 tissue library, circulatory
Content: genes co-expressed with the factor in samples of this tissue

Co-expressed genes (300):
FASLG, CALM1P1, UGT2B4, AC093142.2, AC098614.1, RPL11P5, RP11-325O24.5, ASZ1, RPL23AP69, PBX4, RPL23AP89, NEU4, BIK, RP11-377K22.2, CXCR6, ZSCAN10, WNT10A, RPS20P1, RP11-10F11.4, MIA, RUNX3, PIK3R6, RP11-67P15.1, RP11-388B24.4, RP11-553E24.1,
AL355480.4, LINC03040, AC093826.1, CTD-2218G20.1, AC098831.4, RPL23AP38, P2RY10, RPS7P6, PAEP, RP11-269C4.1, FAM178B, CD247, RP5-1052M9.1, RPL34P18, EXD1, RP1-249H1.3, ATP5MKP1, AL049758.2, RP11-346C16.4, RPL17P2, BATF, RP11-302F12.4, EREG, ELOCP29, AC073610.5,
FAUP2, RP5-1106E3.1, MORF4L1P5, RP3-507I15.1, WFDC8, TERB1, AL049794.1, ARL6IP1P2, RP5-1174J21.1, CD2, RPL34P6, RP11-174N3.4, RPS20P21, AL645728.1, RPL12P47, RP1-273G13.2, SLC39A5, SUN3, RP11-389O22.4, NBPF2P, RPL31P28, CALM1P2, SNRPFP1, AC079922.2, RPL18AP15,
RP11-416H1.1, AP001052.1, RPL23AP19, RPS27P25, GZMK, RP11-19G24.2, HMGN2P10, CIR1P1, SMIM35, RP11-402P6.3, RP11-402P6.4, RP13-198D9.4, AC093106.6, SRRM1P3, RPL34P1, AC090602.2, RPS27P22, H3P44, RP5-882O7.1, BCL11B, GZMA, RP11-193H5.8, RPL37P15, IGHVII-23-1, RPL6P27,
RPL23AP73, RPL34P34, RPL37P25, CTC-340A15.1, RP5-1099D15.1, AC009362.2, CTD-2186M15.1, RP11-218F4.2, RPS20P24, CTD-3193K9.1, RP11-156G14.6, AC145141.1, AC002075.4, RP11-69L16.5, RP4-654H19.2, NDUFB9P2, RPS15AP18, RP11-339A11.1, FANCD2OS, ICOS, AC007325.1, AC009413.2, RP11-283C24.2, RP5-875O13.6, RP11-216N21.2,
RP11-405L18.4, AC004953.1, RP4-799P18.5, AC025750.5, SH2D2A, RP11-486A14.1, RPL21P122, TMPRSS3, KRT8P30, RP11-383G6.4, IGHVII-44-3, ATP1B4, RPL31P50, RP3-476K8.4, SAP18P2, RPS15AP17, CNBD2, FAM133CP, RPL30P11, AP000936.1, RP11-332E4.1, NCF1C, CREM, RPS27P14, AC007383.6,
NBPF17P, KRT42P, RP11-345J4.6, RPS19P3, RPL31P7, AC079741.2, AC019129.1, TTLL10, ODCP, RP11-6C10.1, TMSB4XP2, PTMAP8, RP11-20O24.1, ELOCP33, RP11-53I6.1, ILDR1, RP4-814D15.2, ELOCP2, RPL10P3, RP11-445N18.3, FRMD8P1, EEF1DP6, AL132640.1, RPL17P11, RPS20P10,
SNTN, RP11-325E5.4, AC133965.1, RPS18P13, CTB-2L9.1, RP3-370M22.8, RPL23AP16, RPL37P1, EIF1P1, RP11-543P15.1, RP11-25I15.1, RP11-347C18.1, CCDC28A-AS1, CTB-1048E9.7, RP5-837I24.5, RPS19P1, RPL21P43, SLC36A3, HDC, FBXW10, AC013404.1, RP11-79E3.1, RPL31P35, RP11-1217F2.1, RP11-57C19.2,
RP11-402L1.12, CTC-398G3.1, RPL37P2, RP11-289K10.1, RP3-423B22.5, CD48, RP11-14K2.1, RP11-234N17.1, CTD-2061E19.1, RPL10P14, RGS2, DBIP1, RP1-232L24.1, RPL34P27, TPSB2, RP11-302F12.1, RP11-1079K10.1, RPL34P31, RP11-416L21.1, RP11-115A15.2, RPL30P5, WASHC2EP, RPSAP73, ELOBP2, CTB-47B8.1,
RP11-415I12.1, RP11-227H15.7, PA2G4P4, CD96, CLPS, COX7A2P2, RP11-435F13.2, AOC1, RPL24P8, RP11-190C22.1, DTHD1, RP11-543B16.1, FAUP1, NKG7, CLEC5A, FUT3, RPL32P28, RP11-351E7.2, CYCSP30, CCL8, RP11-208P4.1, AC024082.4, CD6, SEC14L4, RP11-102M11.1,
OR4A14P, RP11-820K3.3, SHCBP1L, EEF1A1P41, RPL21P24, HMGN2P9, RPS20P2, CRLF2, RPL37AP8, DGKB, AP000354.2, RPL7P60, CTD-2309H9.4, C1DP4, RGPD1, RPS17P5, RP11-390K5.1, ZEB2P1, TRAJ4, RP11-366M4.1, CTD-2057J6.2, GS1-115M3.4, STMND1, RPS29P12, NCF1B,
KLF2P1, RP3-477M7.5, RPL34P3, FCGR1CP, CORO1A, HIGD1AP3, PLA2G2C, KLF3P1, ZAR1L, CYCSP1, EFCAB14P1, AL353662.1, CTD-2006C1.13, AC006042.8, RPL23AP27, SDR42E2, CCL5, GFI1, ITIH4, OR4F13P, TMPRSS11CP, RP11-55K22.2, RP11-75L1.2, RPL17P51, TPSD1
